Structure: salivary gland duct anlage
Species: Drosophila melanogaster
Database: Alliance of Genome Resources curated wild-type expression
Description: A(n) anlage that develops into some salivary gland duct primordium.
Identifier: FBbt:00005432
Parent terms: is a anlage; is a ventral ectoderm derivative

Genes expressed here (4):
- Ns2 (Nucleostemin 2): (embryonic stage 10, RNA in situ); (embryonic stage 9, RNA in situ)
- shg (shotgun): (embryonic stage 10, RNA in situ); (embryonic stage 9, RNA in situ)
- Tl (Toll): (embryonic stage 15, in situ reporter) PMID:9409674; (embryonic stage 12, in situ reporter) PMID:9409674; 3 more
- trh (trachealess): (embryonic stage 10, immunohistochemistry) PMID:10704884
